# Phosphatidylinositol phosphate phosphatase complex

Organism: Homo sapiens
Source: Enrichr library Jensen COMPARTMENTS
Set type: proteins located in a subcellular compartment
Resource: http://compartments.jensenlab.org/

Genes (318):
CYP19A1, WWOX, SHC1, CDKN1A, JOSD1, TGFB1, GIMAP6, SULF1, ACP5, PIP, PIK3CB, ACP6, SPARC, CA9, RNF146, PRKN, HSA-MIR-136-3P, DNMT3A, HSA-MIR-519A-3P, MIR7-3HG, CDK4, ERG, MDM2, HSA-MIR-143-3P, PIK3CD,
HSA-MIR-125B-1-3P, DNMT3B, G0S2, EGF, HSA-MIR-199A-5P, PI3, E2F3, RHOA, STEAP1, MMP9, HSA-MIR-377-3P, ODAM, FOXO3, KRT7, MIR203A, HSA-MIR-144-3P, HSA-MIR-19B-3P, PRKCZ, HSA-MIR-154-5P, HSA-MIR-19A-3P, IGFBP2, HSA-MIR-10B-5P, ACP2, TSC2, PLEK,
STAT3, ZNF217, MPST, HSA-MIR-200A-3P, CBR3, RICTOR, NT5E, NEDD4, FOXP3, TOB1, KIT, HSA-MIR-155-5P, CD4, HSA-MIR-205-5P, PCA3, NEXMIF, PSCA, EGR1, MAPK3, NHERF1, PPY, HSA-MIR-181A-5P, VEGFA, PTPMT1, CENPV,
MAPK1, NF1, CD8A, BAX, NDUFAB1, B3GNT1, HSA-MIR-130B-3P, RPS6KB1, HSA-MIR-181B-5P, ILK, FOXO1, RPS6, MLH1, GSTP1, THEM4, HSA-MIR-200C-3P, HSA-MIR-486-5P, KRT5, GCFC2, MME, MIR325, ESR2, HSA-MIR-34A-5P, CCL13, CASP3,
NF2, HSA-MIR-25-3P, PPARG, TCHP, MYCN, HSA-MIR-19B-1-5P, E2F1, IRS2, IGF1R, PIK3CG, GNRH1, CDKN2A, HSA-MIR-214-3P, ZNF778, SEC14L1, ALB, ROCK1, HSA-MIR-374B-5P, LY6G6D, VMP1, KLLN, CTNNB1, ADORA1, UBL3, PDPK1,
AKT3, PDZK1IP1, MIR3176, IL6, MAP2K7, KLK4, KLK2, MAPK8, KLK3, HSA-MIR-301A-3P, CREB1, HSA-MIR-382-5P, CDKN1B, HSA-MIR-93-5P, GPR173, MYC, HSA-MIR-17-5P, CDH1, AR, HSA-MIR-30E-5P, SPRY2, INS, ZNF746, ETV1, HSA-MIR-32-5P,
HSA-MIR-216A-5P, PTPN1, USP7, BRCA1, HUNK, PPP1R14C, HSA-MIR-15B-3P, FOXL2, ENO2, WDR18, MAP3K11, TNF, PREX2, HSA-MIR-26A-5P, MTMR12, HSA-MIR-20A-5P, TMPRSS2, KCNMA1, FBXO15, AMACR, PPARD, SMAD4, HSA-MIR-106B-5P, INPP4B, AMHR2,
SCRN1, NOS3, HPGDS, AFP, MET, SEMG2, PHLPP2, BGLT3, PDCD4, MIR301B, MIR17HG, CSF2, GSPT1, HSA-MIR-23A-3P, ERBB3, KRT18, ECSCR, BCL2, MAGI1, ARID1A, PARK7, ICOS, INPP5K, EAF2, PTEN,
XIAP, HSA-MIR-190A-5P, SNAI1, INPP5D, BPIFC, AKT2, CTH, SEMG1, BGLAP, EFL1, DNTT, NOTCH1, HSA-MIR-92A-3P, IDH1, HGF, SRMS, BCL2L11, SH2D5, ATXN3L, HSA-MIR-152-3P, MGMT, TGFBR2, KRAS, ACP4, RETNLB,
PROM1, HSA-MIR-26B-5P, HSA-MIR-141-3P, MMP2, INPPL1, PTGS2, HRAS, KRT34, TP53, PDCD1, IGF1, HSA-MIR-130A-3P, MIR543, GSK3B, SERPINB5, HSA-MIR-29C-3P, BECN1, COX8A, HSA-MIR-18A-5P, PINK1, PHLPP1, C20orf144, HSA-MIR-221-3P, CTDSP1, DNMT1,
HSA-MIR-106A-5P, EGFR, TG, SPRY1, MAGI2, ZFPM2, RPTOR, LYPD1, ESR1, STK11, HSA-MIR-337-3P, NOP53, BRAF, HSA-MIR-15A-5P, HSA-MIR-22-3P, CHGA, PIK3CA, MSMB, JUN, BMPR1A, SEMA3G, CEACAM5, PBK, INPP5F, GLIS3,
HSA-MIR-20B-5P, PEAR1, SST, ACP3, HES1, ERBB2, IRS1, HSA-MIR-494-3P, HSA-MIR-29A-3P, B3GAT1, PAX2, MTDH, SRC, MSH2, SNAPIN, NDRG1, CD274, PIK3R1, RTL8C, TSC1, CDKN2AIP, B2M, MIR630, HSA-MIR-30A-5P, MTOR,
BCL2L1, TPTE, HSA-MIR-222-3P, PGR, EIF4EBP1, AZGP1, CALCA, ANKRD11, HSA-MIR-200B-3P, FOLH1, AKT1, TPTE2, PTPA, CCND1, SERPINA4, TNS1, MIR205HG, TWSG1
